PC(14:1(9Z)/20:0)
Homo sapiens, Harmonizome dataset HMDB Metabolites of Enzymes

Link: http://www.hmdb.ca/metabolites/HMDB07911
Set type: metabolite
Association: protein-metabolite associations by manual literature curation
Measurement: association by literature curation

Genes (77):
- ABCB4 (ATP binding cassette subfamily B member 4)
- APOA5 (apolipoprotein A5)
- ARFGAP1 (ARF GTPase activating protein 1)
- ATP10A (ATPase phospholipid transporting 10A (putative))
- ATP10B (ATPase phospholipid transporting 10B (putative))
- ATP10D (ATPase phospholipid transporting 10D (putative))
- ATP11A (ATPase phospholipid transporting 11A)
- ATP11B (ATPase phospholipid transporting 11B (putative))
- ATP11C (ATPase phospholipid transporting 11C (ATP11C blood group))
- ATP8A1 (ATPase phospholipid transporting 8A1)
- ATP8A2 (ATPase phospholipid transporting 8A2)
- ATP8B1 (ATPase phospholipid transporting 8B1)
- ATP8B2 (ATPase phospholipid transporting 8B2)
- ATP8B3 (ATPase phospholipid transporting 8B3)
- ATP8B4 (ATPase phospholipid transporting 8B4 (putative))
- ATP9A (ATPase phospholipid transporting 9A)
- BDH1 (3-hydroxybutyrate dehydrogenase 1)
- CEPT1 (choline/ethanolamine phosphotransferase 1)
- CHKA (choline kinase alpha)
- CHPT1 (choline phosphotransferase 1)
- CLC (Charcot-Leyden crystal galectin)
- LCAT (lecithin-cholesterol acyltransferase)
- LPCAT1 (lysophosphatidylcholine acyltransferase 1)
- LPCAT2 (lysophosphatidylcholine acyltransferase 2)
- LPCAT3 (lysophosphatidylcholine acyltransferase 3)
- LRAT (lecithin retinol acyltransferase)
- LYPLA1 (lysophospholipase 1)
- LYPLA2 (lysophospholipase 2)
- MOGAT2 (monoacylglycerol O-acyltransferase 2)
- PCTP (phosphatidylcholine transfer protein)
- PCYT1A (phosphate cytidylyltransferase 1A, choline)
- PCYT1B (phosphate cytidylyltransferase 1B, choline)
- PEBP1 (phosphatidylethanolamine binding protein 1)
- PEBP4 (phosphatidylethanolamine binding protein 4)
- PEMT (phosphatidylethanolamine N-methyltransferase)
- PITPNA (phosphatidylinositol transfer protein alpha)
- PITPNB (phosphatidylinositol transfer protein beta)
- PITPNM1 (phosphatidylinositol transfer protein membrane associated 1)
- PITPNM2 (phosphatidylinositol transfer protein membrane associated 2)
- PITPNM3 (PITPNM family member 3)
- PLA2G10 (phospholipase A2 group X)
- PLA2G12A (phospholipase A2 group XIIA)
- PLA2G12B (phospholipase A2 group XIIB)
- PLA2G15 (phospholipase A2 group XV)
- PLA2G1B (phospholipase A2 group IB)
- PLA2G2A (phospholipase A2 group IIA)
- PLA2G2C (phospholipase A2 group IIC)
- PLA2G2D (phospholipase A2 group IID)
- PLA2G2E (phospholipase A2 group IIE)
- PLA2G2F (phospholipase A2 group IIF)
- PLA2G3 (phospholipase A2 group III)
- PLA2G4A (phospholipase A2 group IVA)
- PLA2G4B (phospholipase A2 group IVB)
- PLA2G4C (phospholipase A2 group IVC)
- PLA2G4D (phospholipase A2 group IVD)
- PLA2G4E (phospholipase A2 group IVE)
- PLA2G4F (phospholipase A2 group IVF)
- PLA2G5 (phospholipase A2 group V)
- PLA2G6 (phospholipase A2 group VI)
- PLB1 (phospholipase B1)
- PLCD3 (phospholipase C delta 3)
- PLD1 (phospholipase D1)
- PLD2 (phospholipase D2)
- PLD3 (phospholipase D family member 3)
- PLD4 (phospholipase D family member 4)
- PLD6 (phospholipase D family member 6)
- PLSCR1 (phospholipid scramblase 1)
- PLSCR2 (phospholipid scramblase 2)
- PLSCR3 (phospholipid scramblase 3)
- PLSCR4 (phospholipid scramblase 4)
- PLSCR5 (phospholipid scramblase family member 5)
- PLTP (phospholipid transfer protein)
- PNPLA6 (patatin like domain 6, lysophospholipase)
- PTDSS1 (phosphatidylserine synthase 1)
- SCGB1A1 (secretoglobin family 1A member 1)
- SGMS1 (sphingomyelin synthase 1)
- SGMS2 (sphingomyelin synthase 2)
